Organism: Mus musculus
Source: miEAA, miRWalk GO mature

microRNAs (6):
mmu-miR-17-5p mmu-miR-758-3p mmu-miR-7b-5p mmu-miR-324-3p mmu-miR-340-5p mmu-miR-124-3p

microRNA set: GO0048755 branching morphogenesis of a nerve
